Organism: Homo sapiens
Source: Harmonizome dataset Pathway Commons Protein-Protein Interactions
Set type: interacting protein
Association: protein-protein associations from low-throughput or high-throughput protein-protein interaction data
Measurement: association by data aggregation

Genes (96):
- MPHOSPH9 (M-phase phosphoprotein 9)
- ELAVL1 (ELAV like RNA binding protein 1)
- MPP7 (MAGUK p55 scaffold protein 7)
- BAG3 (BAG cochaperone 3)
- NINL (ninein like)
- TBK1 (TANK binding kinase 1)
- TBKBP1 (TBK1 binding protein 1)
- KIAA1549 (KIAA1549)
- AXIN1 (axin 1)
- TJP2 (tight junction protein 2)
- SCLT1 (sodium channel and clathrin linker 1)
- PLEKHA7 (pleckstrin homology domain containing A7)
- MIPOL1 (mirror-image polydactyly 1)
- CCP110 (centriolar coiled-coil protein 110)
- UBC (ubiquitin C)
- MOB1A (MOB kinase activator 1A)
- UIMC1 (ubiquitin interaction motif containing 1)
- PLEKHA1 (pleckstrin homology domain containing A1)
- SIPA1L3 (signal induced proliferation associated 1 like 3)
- CGN (cingulin)
- PLEKHG1 (pleckstrin homology and RhoGEF domain containing G1)
- CEP72 (centrosomal protein 72)
- TCHP (trichoplein keratin filament binding)
- NEDD4L (NEDD4 like E3 ubiquitin protein ligase)
- NOTCH1 (notch receptor 1)
- SSX2IP (SSX family member 2 interacting protein)
- DYNLL2 (dynein light chain LC8-type 2)
- CCDC85C (coiled-coil domain containing 85C)
- NCKAP5L (NCK associated protein 5 like)
- TJP1 (tight junction protein 1)
- AMOT (angiomotin)
- SUMO1 (small ubiquitin like modifier 1)
- PDZD11 (PDZ domain containing 11)
- LATS2 (large tumor suppressor kinase 2)
- CPVL (carboxypeptidase vitellogenic like)
- JCAD (junctional cadherin 5 associated)
- PPP1R13B (protein phosphatase 1 regulatory subunit 13B)
- CEP192 (centrosomal protein 192)
- OFD1 (OFD1 centriole and centriolar satellite protein)
- NME7 (NME/NM23 family member 7)
- PTPN14 (protein tyrosine phosphatase non-receptor type 14)
- GIGYF1 (GRB10 interacting GYF protein 1)
- PLEKHA5 (pleckstrin homology domain containing A5)
- PRKACA (protein kinase cAMP-activated catalytic subunit alpha)
- UBE2I (ubiquitin conjugating enzyme E2 I)
- AURKA (aurora kinase A)
- FOXK2 (forkhead box K2)
- MPDZ (multiple PDZ domain crumbs cell polarity complex component)
- LONP2 (lon peptidase 2, peroxisomal)
- LIN7A (lin-7 cell polarity scaffold A)
- CYLD (CYLD lysine 63 deubiquitinase)
- PTPN13 (protein tyrosine phosphatase non-receptor type 13)
- NF2 (NF2, moesin-ezrin-radixin like (MERLIN) tumor suppressor)
- CNTROB (centrobin, centriole duplication and spindle assembly protein)
- PARD3 (par-3 family cell polarity regulator)
- ECPAS (Ecm29 proteasome adaptor and scaffold)
- PALS1 (protein associated with LIN7 1, MAGUK p55 family member)
- RTRAF (RNA transcription, translation and transport factor)
- PKP4 (plakophilin 4)
- MAGI1 (membrane associated guanylate kinase, WW and PDZ domain containing 1)
- FOXK1 (forkhead box K1)
- SIPA1L1 (signal induced proliferation associated 1 like 1)
- KIAA1671 (KIAA1671)
- PIAS1 (protein inhibitor of activated STAT 1)
- ANAPC1 (anaphase promoting complex subunit 1)
- EIF4ENIF1 (eukaryotic translation initiation factor 4E nuclear import factor 1)
- STXBP4 (syntaxin binding protein 4)
- SORBS1 (sorbin and SH3 domain containing 1)
- GSK3B (glycogen synthase kinase 3 beta)
- YAP1 (Yes1 associated transcriptional regulator)
- NOTCH2 (notch receptor 2)
- LIMD1 (LIM domain containing 1)
- CSPP1 (centrosome and spindle pole associated protein 1)
- PATJ (PATJ crumbs cell polarity complex component)
- BICD1 (BICD cargo adaptor 1)
- LZTS2 (leucine zipper tumor suppressor 2)
- FUBP3 (far upstream element binding protein 3)
- TP53BP2 (tumor protein p53 binding protein 2)
- CPAP (centrosome assembly and centriole elongation protein)
- DLG1 (discs large MAGUK scaffold protein 1)
- ABI1 (abl interactor 1)
- SIPA1L2 (signal induced proliferation associated 1 like 2)
- USP54 (ubiquitin specific peptidase 54)
- TNRC6B (trinucleotide repeat containing adaptor 6B)
- GRIP1 (glutamate receptor interacting protein 1)
- DYNLL1 (dynein light chain LC8-type 1)
- SPICE1 (spindle and centriole associated protein 1)
- RADIL (Rap associating with DIL domain)
- CEP85 (centrosomal protein 85)
- LIN7C (lin-7 cell polarity scaffold C)
- AMOTL1 (angiomotin like 1)
- CTNNB1 (catenin beta 1)
- PAK4 (p21 (RAC1) activated kinase 4)
- RBM15 (RNA binding motif protein 15)
- PHLDB2 (pleckstrin homology like domain family B member 2)
- ENTR1 (endosome associated trafficking regulator 1)

Gene list: NIN
ninein (GSK3B interacting protein). This gene encodes one of the proteins important for centrosomal function. This protein is important for positioning and anchoring the microtubules minus-ends in epithelial cells. Localization of this protein to the centrosome requires three leucine zippers in the central coiled-coil domain. Multiple alternatively spliced transcript variants that encode different isoforms have been reported. [provided by RefSeq, Jul 2008] (NCBI Entrez Gene Database, 51199)
Link: http://www.ncbi.nlm.nih.gov/gene/51199
